GO term: protein geranylgeranylation
Species: Candida albicans SC5314
Database: Gene Ontology annotations
Description: The covalent attachment of a geranylgeranyl group to a protein.
Identifier: GO:0018344
Synonyms: protein amino acid geranylgeranylation
Parent terms: is a protein prenylation
Aspect: biological process
Evidence codes: IDA direct assay

Genes annotated directly (2):
- CDC43 (protein geranylgeranyltransferase type I subunit): acts upstream of or within, IDA PMID:10899615
- RAM2 (bifunctional protein farnesyltransferase/protein geranylgeranyltransferase): acts upstream of or within, IDA PMID:10899615
